Organism: Homo sapiens
Source: DSigDB
Evidence: text mining of abstracts

Genes named with it (22):
- P2RY2 (purinergic receptor P2Y2): PMID 22241051, 21683405, 20022059, 20554898, 24129771, 23460361
- IL6 (interleukin 6): PMID 20050854, 24849676, 22178418, 24518675, 24518675, 24470356
- ROCK1 (Rho associated coiled-coil containing protein kinase 1): PMID 23460361, 20022380, 21652710, 23671036, 21840961, 23271561
- ATP8A2 (ATPase phospholipid transporting 8A2): PMID 19818756, 22241051, 24058188, 21969137, 22845723, 19890993
- POLD4 (DNA polymerase delta 4, accessory subunit): PMID 22496504, 23307289, 21652710, 23271561, 23916475
- PRDX2 (peroxiredoxin 2): PMID 20554898, 21355886, 24370494, 20220010, 21683714, 20969730
- ACKR5 (atypical chemokine receptor 5): PMID 21461238, 22558380, 24470356, 22790593, 23916475
- PANX1 (pannexin 1): PMID 21685263, 22267745, 22267745, 22359052, 24470356
- MAPK3 (mitogen-activated protein kinase 3): PMID 23416149, 23416149, 20199215, 21503959, 23516405, 20377528
- MBTPS1 (membrane bound transcription factor peptidase, site 1): PMID 21683714, 21145832, 23307289, 23839903, 20980685
- APRT (adenine phosphoribosyltransferase): PMID 20432705, 21932081, 21550339, 22792117, 20452470, 21832250
- EPHB2 (EPH receptor B2): PMID 21503959, 21551273, 20377528, 20798496, 24642246
- P2RY6 (pyrimidinergic receptor P2Y6): PMID 24263968, 19864642, 23414231, 20630102, 21641579, 21641579
- WDTC1 (WD and tetratricopeptide repeats 1): PMID 21296070, 21130855, 20972559, 21932081, 23000490, 23209755
- EGF (epidermal growth factor): PMID 21029725, 21617121, 24143201, 24143201, 24324366, 21127066
- PRRT2 (proline rich transmembrane protein 2): PMID 20147562, 23686852, 20008115, 20798496, 21397667, 20630102
- DDR2 (discoidin domain receptor tyrosine kinase 2): PMID 23059005, 20666457, 23738733, 24202320, 24660686, 24143201
- PRB2 (proline rich protein BstNI subfamily 2): PMID 22083304, 20953624, 21800025, 23414231, 23475395
- EGFR (epidermal growth factor receptor): PMID 21029725, 23523696, 21622732, 22558380, 22285168, 21883840
- AURKB (aurora kinase B): PMID 23059005, 20696141, 20704760, 20704760, 21245148, 23307289
- ATP1B1 (ATPase Na+/K+ transporting subunit beta 1): PMID 24722837, 23000490, 22496412, 22956447, 24744886, 20584084
- CASP3 (caspase 3): PMID 21071745, 22228809, 23777889, 22828512, 23161217, 24530413

Compound: suramin
